GO term: post-embryonic retina morphogenesis in camera-type eye
Species: Mus musculus
Database: Gene Ontology annotations
Description: The process in which the anatomical structure of the retina is generated and organized in a camera-type eye during the post-embryonic life stage.
Identifier: GO:0060060
Parent terms: is a post-embryonic animal morphogenesis; part of retina morphogenesis in camera-type eye
Aspect: biological process
Evidence codes: IMP mutant phenotype

Genes annotated directly (4):
- Ccdc66 (coiled-coil domain containing 66): acts upstream of or within, IMP PMID:21680557
- Crb1 (crumbs family member 1, photoreceptor morphogenesis associated): acts upstream of or within, IMP PMID:15316081; IMP (part of retina morphogenesis in camera-type eye) PMID:16885194 | involved in, IMP (part of visual perception; part of retina morphogenesis in camera-type eye) PMID:12915475
- Dscam (DS cell adhesion molecule): acts upstream of or within, IMP PMID:18216855
- Grk1 (G protein-coupled receptor kinase 1): acts upstream of or within, IMP PMID:10097103
